bub1-bub3 complex
Candida parapsilosis CDC317, Gene Ontology annotations

Protein complex that associates with the kinetochores.

Identifier: GO:1990298
Parent terms: is a protein-containing complex
Aspect: cellular component
Evidence codes: IEA electronic annotation

Genes annotated directly (1):
- BUB1 (protein kinase): part of, IEA
